microRNA: cfa-miR-1199-5p
Species: Canis lupus familiaris
Database: miRDB v6.0
Method: targets predicted by MirTarget, scored from 50 to 100; a score above 80 is most likely real

Predicted targets, score 80 to 90 (19):
- KRTAP13-2 (keratin associated protein 13-2)
- SLFN14 (schlafen family member 14)
- USP44 (ubiquitin specific peptidase 44)
- SCAF11 (SR-related CTD associated factor 11)
- TP63 (tumor protein p63)
- CHD3 (chromodomain helicase DNA binding protein 3)
- MTMR4 (myotubularin related protein 4)
- CLASP1 (cytoplasmic linker associated protein 1)
- DAPP1 (dual adaptor of phosphotyrosine and 3-phosphoinositides 1)
- FAP (fibroblast activation protein alpha)
- PTBP2 (polypyrimidine tract binding protein 2)
- CCL22 (C-C motif chemokine ligand 22)
- YEATS2 (YEATS domain containing 2)
- GJB2 (gap junction protein beta 2)
- KCNH6 (potassium voltage-gated channel subfamily H member 6)
- TXLNA (taxilin alpha)
- MBD6 (methyl-CpG binding domain protein 6)
- CHRM5 (cholinergic receptor muscarinic 5)
- BTBD7 (BTB domain containing 7)

Predicted targets, score 90 to 100 (8):
CD22, FNIP1, GAR1, MAPK1, PPARGC1B, PTGR3, TMEM208, ZNF770

Transcript models since retired from RefSeq, score 80 or more (64):
XM_005618211 XM_005618943 XM_005622338 XM_005623750 XM_005623751 XM_005623752 XM_005624271 XM_005624734 XM_005625034 XM_005625992 XM_005629241 XM_005629886 XM_005632416 XM_005636951 XM_005637280 XM_005638189 XM_005638472 XM_005638473 XM_005638944 XM_005638945 XM_005639767 XM_005640123 XM_014109619 XM_014109620 XM_014109621
XM_014109816 XM_014110379 XM_014111640 XM_014113548 XM_014113549 XM_014113551 XM_014113552 XM_014113553 XM_014113554 XM_014113555 XM_014113556 XM_014113557 XM_014113558 XM_014113559 XM_014113560 XM_014113561 XM_014113562 XM_014113564 XM_014113896 XM_014114613 XM_014115369 XM_014116399 XM_014116430 XM_014116874 XM_014116884
XM_014116885 XM_014118802 XM_014121375 XM_014121400 XM_014121941 XM_014121942 XM_014122450 XM_534828 XM_541839 XM_542172 XM_846787 XM_848686 XM_849532 XM_854614
